Disease: Atypical Ductal Breast Hyperplasia
Species: Homo sapiens
Database: DisGeNET, all sources
UMLS: C1332347
Class: Neoplastic Process

Score 0.3 or more (5):
CA9, HIF1A, LDHB, SLC2A1, STAT5A

Score 0.1 to 0.3 (4):
- APOB (apolipoprotein B)
- CASR (calcium sensing receptor)
- LDLR (low density lipoprotein receptor)
- PCSK9 (proprotein convertase subtilisin/kexin type 9)

Score below 0.1, mostly text-mined (71):
- PTH (parathyroid hormone)
- TP53 (tumor protein p53)
- APOE (apolipoprotein E)
- ERBB2 (erb-b2 receptor tyrosine kinase 2)
- GNA11 (G protein subunit alpha 11)
- PIK3CA (phosphatidylinositol-4,5-bisphosphate 3-kinase catalytic subunit alpha)
- ADH1A (alcohol dehydrogenase 1A (class I), alpha polypeptide)
- AVP (arginine vasopressin)
- CDKN2A (cyclin dependent kinase inhibitor 2A)
- DMD (dystrophin)
- EPHA3 (EPH receptor A3)
- ESR1 (estrogen receptor 1)
- BEST1 (bestrophin 1)
- ADH1B (alcohol dehydrogenase 1B (class I), beta polypeptide)
- ADRA1A (adrenoceptor alpha 1A)
- ADRA2B (adrenoceptor alpha 2B)
- JAG1 (jagged canonical Notch ligand 1)
- AKT1 (AKT serine/threonine kinase 1)
- ANXA6 (annexin A6)
- AQP2 (aquaporin 2)
- CCND1 (cyclin D1)
- BRCA1 (BRCA1 DNA repair associated)
- BRCA2 (BRCA2 DNA repair associated)
- BRS3 (bombesin receptor subtype 3)
- AP2S1 (adaptor related protein complex 2 subunit sigma 1)
- CYP19A1 (cytochrome P450 family 19 subfamily A member 1)
- DDX5 (DEAD-box helicase 5)
- EDNRA (endothelin receptor type A)
- FGF3 (fibroblast growth factor 3)
- FHIT (fragile histidine triad diadenosine triphosphatase)
- GATA3 (GATA binding protein 3)
- GPR42 (G protein-coupled receptor 42)
- GRM1 (glutamate metabotropic receptor 1)
- FOXA1 (forkhead box A1)
- HOXA1 (homeobox A1)
- IGF1 (insulin like growth factor 1)
- IRF1 (interferon regulatory factor 1)
- IRF5 (interferon regulatory factor 5)
- LPA (lipoprotein(a))
- NOTCH1 (notch receptor 1)
- PGR (progesterone receptor)
- PPP3R1 (protein phosphatase 3 regulatory subunit B, alpha)
- PYGM (glycogen phosphorylase, muscle associated)
- RB1 (RB transcriptional corepressor 1)
- S100A6 (S100 calcium binding protein A6)
- CXCL12 (C-X-C motif chemokine ligand 12)
- SKP2 (S-phase kinase associated protein 2)
- SSTR4 (somatostatin receptor 4)
- WNT5A (Wnt family member 5A)
- CXCR4 (C-X-C motif chemokine receptor 4)
- CCN5 (cellular communication network factor 5)
- LPAR2 (lysophosphatidic acid receptor 2)
- KL (klotho)
- TUBA1B (tubulin alpha 1b)
- KHDRBS1 (KH RNA binding domain containing, signal transduction associated 1)
- CXCR6 (C-X-C motif chemokine receptor 6)
- POLD3 (DNA polymerase delta 3, accessory subunit)
- RASSF1 (Ras association domain family member 1)
- TMEFF2 (transmembrane protein with EGF like and two follistatin like domains 2)
- STAP1 (signal transducing adaptor family member 1)
- FOXP1 (forkhead box P1)
- NPC1L1 (NPC1 like intracellular cholesterol transporter 1)
- WWOX (WW domain containing oxidoreductase)
- ACKR3 (atypical chemokine receptor 3)
- GATAD2B (GATA zinc finger domain containing 2B)
- INTS2 (integrator complex subunit 2)
- MIR183 (microRNA 183)
- MIR205 (microRNA 205)
- ANXA8 (annexin A8)
- MIR671 (microRNA 671)
- H3P10 (H3 histone pseudogene 10)
